Organism: Gallus gallus
Source: Gene Ontology annotations
Aspect: biological process
Evidence codes: IBA biological aspect of ancestor; IEA electronic annotation

Genes annotated directly (1):
- CHCHD5 (coiled-coil-helix-coiled-coil-helix domain containing 5): involved in, IBA

Genes annotated directly: involved in, IEA (7):
- SDHB (succinate dehydrogenase complex iron sulfur subunit B)
- DLD (dihydrolipoamide dehydrogenase)
- NDUFS1 (NADH:ubiquinone oxidoreductase core subunit S1)
- COQ10A (coenzyme Q10A)
- COQ10B (coenzyme Q10B)
- SDHAF4 (succinate dehydrogenase complex assembly factor 4)
- NR4A3 (nuclear receptor subfamily 4 group A member 3)

Further genes annotated to more specific terms (126):
MT-ND4L, COX7C, NDUFB3, UQCR11, PGAM1, NDUFA8, ATP5C1, NDUFS7, COX1, COX6C, MT-ATP6, ADPGK, SDHD, UQCR10, A0A1L1RQ94, ENO1, ENO3, PDHB, HK2, GPI, MRPS36, SUCLG2, IDH1, NDUFS6, PFKL,
AIFM2, UQCRFS1, NDUFB6, GCK, ETFDH, PFKFB2, HK3, COX7A2L, NDUFV3, COX7A2, IDH2, IDH3A, SIRT3, OGDHL, MTFR1L, MT-ND4, FAM210B, STOML2, MT-ND2, ND2, HKDC1, PDHX, MT-CO3, NDUFS2, PDHA2,
MT-ND5, NDUFB8, ATP5O, NDUFB2, BPGM, UQCRHL, VPS54, A0A8V0YFA0, NDUFV2, MT-CO1, COX8A, SDHA, ALDOA, ATP5D, ATP5L, PM20D1, ATP5B, PFKM, PFKP, UQCRB, ATP5H, ENO2, GAPDH, NDUFB9, FH,
SUCLG1, OGDH, NDUFC2, COX5B, ATP5PB, NDUFA5, DLST, MT-CYB, NDUFA11, COX7B, CS, C2orf69, COX4I1, L2HGDH, MTFR1, ENO4, ALDOB, ALDOC, COX6A1, NDUFS8, MTFR2, COX5A, IDH3B, MDH2, PKLR,
SDHC, ATP5J2, SUCLA2, TPI1, BLOC1S1, ND5, ACO2, PGK2, MT-CO2, MT-ND6, NDUFS3, MT-ND3, CYCS, NDUFV1, NDUFS4, UQCRQ, NDUFA10, MT-ND1, MFN2, A0A3Q3AUQ1, HK1, CYTB, MDH1B, A0A8V0ZUL9, DLAT,
MTNAP1

GO term: cellular respiration
The enzymatic release of energy from inorganic and organic compounds (especially carbohydrates and fats) which either requires oxygen (aerobic respiration) or does not (anaerobic respiration).
Identifier: GO:0045333
Synonyms: oxidative metabolic process; oxidative metabolism
Parent terms: is a energy derivation by oxidation of organic compounds
Child terms with annotated genes: aerobic respiration (123); respiratory electron transport chain (64)
